Abnormal Mitochondrial Morphology MP:0006035
Mus musculus, Enrichr library MGI Mammalian Phenotype Level 4 2024

Set type: genes associated with a phenotype
Resource: http://www.informatics.jax.org/

Genes (62):
Bmi1, Mfn2, Acad8, Col8a2, Prickle3, Trp53inp1, THUMPD3-AS1, Prkn, Ghitm, Npc1, Pla2g6, Coq7, Cisd2, Lrrk2, Hspd1, Chchd10, Pisd, Mrtfa, Mfn1, Micu1, INS, Cst6, Lamp2, Fbxo24, Afg3l2,
Ulk1, Pten, mt-Nd6, Mecr, Sucla2, Snph, Adgrg6, Qprt, Trp53, Polg2, Tlr2, Med30, Pex13, Opa1, Ptcd2, Dnm1l, Oma1, Pdss2, Sod1, Pink1, Ido1, Ppargc1b, Cyp11a1, Nrf1, Cert1,
Kif5b, Htra2, Rnaseh1, Noa1, Them5, Opa3, Ndufs6, Hacd2, Ak2, Cxadr, Dap3, Pvalb
